# CDK19 (cyclin dependent kinase 19)

Organism: Homo sapiens
Source: KEA3, PhosD.All library
Content: substrates predicted by PhosD

Predicted substrates (30):
- CDK11B (cyclin dependent kinase 11B)
- PAK1 (p21 (RAC1) activated kinase 1)
- CSNK2A1 (casein kinase 2 alpha 1)
- CDK8 (cyclin dependent kinase 8)
- CDK11A (cyclin dependent kinase 11A)
- SGK1 (serum/glucocorticoid regulated kinase 1)
- EGFR (epidermal growth factor receptor)
- IKBKE (inhibitor of nuclear factor kappa B kinase subunit epsilon)
- TGFBR1 (transforming growth factor beta receptor 1)
- BMX (BMX non-receptor tyrosine kinase)
- MAP3K1 (mitogen-activated protein kinase kinase kinase 1)
- CDK5 (cyclin dependent kinase 5)
- CDK7 (cyclin dependent kinase 7)
- ERBB2 (erb-b2 receptor tyrosine kinase 2)
- MTOR (mechanistic target of rapamycin kinase)
- PLK1 (polo like kinase 1)
- LIMK1 (LIM domain kinase 1)
- CDK19 (cyclin dependent kinase 19)
- TGFBR2 (transforming growth factor beta receptor 2)
- MYLK (myosin light chain kinase)
- PAK2 (p21 (RAC1) activated kinase 2)
- EIF3H (eukaryotic translation initiation factor 3 subunit H)
- CSNK2A2 (casein kinase 2 alpha 2)
- AKT1 (AKT serine/threonine kinase 1)
- LRRK2 (leucine rich repeat kinase 2)
- RAF1 (Raf-1 proto-oncogene, serine/threonine kinase)
- LYN (LYN proto-oncogene, Src family tyrosine kinase)
- RPS6KB1 (ribosomal protein S6 kinase B1)
- EIF3F (eukaryotic translation initiation factor 3 subunit F)
- DYRK1B (dual specificity tyrosine phosphorylation regulated kinase 1B)
